Organism: Drosophila melanogaster
Source: FlyEnrichr library GO Biological Process 2018
Set type: genes annotated to a Gene Ontology biological process

Genes (28):
- Alk (Anaplastic lymphoma kinase)
- btl (breathless)
- Cad96Ca (Cadherin 96Ca)
- Cdc37 (Cell division cycle 37)
- CG10702 (uncharacterized protein)
- CG3277 (uncharacterized protein)
- cnk (connector enhancer of ksr)
- Ddr (Discoidin domain receptor)
- dnt (doughnut on 2)
- drl (derailed)
- Drl-2 (Derailed 2)
- Egfr (Epidermal growth factor receptor)
- Eph (Eph receptor tyrosine kinase)
- htl (heartless)
- InR (Insulin-like receptor)
- Lnk (Lnk)
- M1BP (Motif 1 Binding Protein)
- Nrk (Neurospecific receptor kinase)
- Pde8 (Phosphodiesterase 8)
- Pvr (PDGF- and VEGF-receptor related)
- Raf (Raf oncogene)
- Ret (Ret oncogene)
- Ror (Ror)
- sev (sevenless)
- sNPF (short neuropeptide F precursor)
- sNPF-R (short neuropeptide F receptor)
- Tie (Tie-like receptor tyrosine kinase)
- tor (torso)

Gene set: positive regulation of ERK1 and ERK2 cascade (GO:0070374)
